Organism: Dictyostelium discoideum
Source: Gene Ontology annotations
Aspect: molecular function
Evidence codes: IEA electronic annotation; ISS sequence or structural similarity

Genes annotated directly (1):
- alg2 (hypothetical protein): enables, IEA; ISS

GO term: GDP-Man:Man(1)GlcNAc(2)-PP-Dol alpha-1,3-mannosyltransferase activity
Catalysis of the reaction: a beta-D-Man-(1->4)-beta-D-GlcNAc-(1->4)-alpha-D-GlcNAc-diphospho-di-trans,poly-cis-dolichol + GDP-alpha-D-mannose = an alpha-D-Man-(1->3)-beta-D-Man-(1->4)-beta-D-GlcNAc-(1->4)-alpha-D-GlcNAc-diphospho-di-trans,poly-cis-dolichol + GDP + H+.
Identifier: GO:0004378
Synonyms: GDP-D-mannose:D-Man-beta-(1->4)-D-GlcNAc-beta-(1->4)-D-GlcNAc-diphosphodolichol 3-alpha-mannosyltransferase activity
Parent terms: is a alpha-1,3-mannosyltransferase activity; is a GlcNAc(2)-PP-Dol mannosyltransferase activity
